Organism: Mus musculus
Source: MSigDB 2026.2.Mm, Mammalian Phenotype Ontology

Members (10):
- Hr (Hr, lysine demethylase and nuclear receptor corepressor)
- Scd1 (stearoyl-Coenzyme A desaturase 1)
- Krt17 (keratin 17)
- Fgf10 (fibroblast growth factor 10)
- Itgb2 (integrin beta 2)
- Sgk3 (serum/glucocorticoid regulated kinase 3)
- En1 (engrailed 1)
- Lama5 (laminin, alpha 5)
- Foxn1 (forkhead box N1)
- Bmal1 (basic helix-loop-helix ARNT like 1)

Gene set: MP_ABNORMAL_HAIR_FOLLICLE_BULB_MORPHOLOGY
any structural anomaly of the thickened portion of the proximal portion of the hair follicle that contains rapidly proliferating matrix cells, melanocytes and outer root sheath cells
Exact source: MP:0010681
